Transcription factor: GLI3 (GLI family zinc finger 3)
Species: Homo sapiens
Database: ChEA3 tissue library, muscle
Content: genes co-expressed with the factor in samples of this tissue

Co-expressed genes (300):
ZNF618, PABPC4L, NYNRIN, MDFI, MEX3A, SRC, TCF3, PARD6G, TTYH3, EFNB2, ITM2C, PLEKHG2, F7, LRRC4C, MARCKSL1, IGF2BP1, ZNF521, SMO, TCF12, ROBO1, ST6GAL2, YWHAZ, NOL4L, PRDM6, FGD1,
GLI2, HNRNPA0, KIRREL1, CMTM3, SSBP3, DCHS1, PHC1, HNRNPUL1, ADNP, TEAD2, MARCKS, HUNK, SPIN1, RBM15B, CRACD, DSC3, ZCCHC3, FGFR2, ADNP2, CTNND1, KCTD12, MEST, KCTD15, LSAMP, AGPAT4,
HMGA2, MAP3K1, PTPRD, ZNF711, SMARCC1, WASF2, NLGN4X, MEIS3P2, LIMD2, FSCN1, SALL2, LEF1, DCAF7, MAGEL2, RYBP, VANGL2, TRERF1, EFS, NID2, CPXM1, KHDRBS1, ADGRL1, ADGRA2, ZNF697, PCDHB2,
PTK7, LRRC3, B4GALNT4, IGF1R, GPR161, VGLL4, SMARCA4, CTBP2, PCDH7, PRRC2C, BCL9, SPTBN2, FBN3, ARID1A, CBL, JAG1, TCF7L1, RAI1, SEMA5A, KDM5B, SYNGAP1, PRRC2B, ZMIZ1, SPIN4, CASK,
TLNRD1, IGF2BP2, DSC2, INPP5F, MAML3, GNAI1, TNRC18, COL27A1, MTCL2, LINGO2, ZNF334, EPHB4, PTBP1, PTPN9, PLEKHA8, PTPRZ1, SETD5, SRGAP2, SOX4, TRIM44, CREB3L2, SH3PXD2B, ROR2, TTC28, NSD3,
SPINDOC, FAM171A1, NLGN3, ARL5B, LUM, N4BP2, LPAR2, COL9A3, MYH10, LLGL1, CSNK2A2, SLC25A6, CBX2, HNRNPA3, SEPTIN8, GPRIN2, ADGRG6, NAV2, UNC5C, SPPL3, SEPTIN6, ZBTB34, NDN, TSPAN11, CHSY1,
TET3, RBMS1, RGL1, USP42, SGPL1, ASXL3, MAGED2, NID1, FNBP1L, BCORL1, TMTC2, SMARCD1, ZFP36L1, HDAC2, EFNB1, NOTCH1, ARHGEF40, PLCG1, WASF1, KLF3, TCF7L2, DIPK2A, HIC2, HAPLN4, WIPF1,
ELAVL1, CSRP2, FZD2, AFAP1L2, CAPRIN1, SOX12, ATXN7L3, ADGRL2, CAD, EML4, PBX2, AC012512.1, TIA1, PURG, EFNA5, HIP1, LRRC1, MACROH2A2, NXPH2, SDC3, TTLL4, MEX3D, NHSL3, TGIF2, TRIM27,
NISCH, MATN2, MID1, SUCO, NHSL1, TENM3, NINL, TCAF1, DPY19L3, ARID3A, GAS7, TMEM200B, POLR2A, FOXO3B, ROBO2, GALNT8, DSG2, DCAF12L1, SKI, LAMB1, SACK1H, DVL3, ST6GALNAC5, LRRC41, POGLUT3,
SAMD4B, PTPN13, VAV2, EIF4G2, TBC1D16, SCRN1, RCC2, SEPTIN7, SEPTIN2, CRISPLD1, IGF2BP3, DAPK1, SLC37A3, SINHCAF, PRDM11, DHX15, MEX3C, KIAA0753, TGFBR1, WLS, CTPS2, KIF2A, PUM2, CPSF1, ARHGEF17,
PTPRA, CTTNBP2, DBN1, TAFA5, NUDT10, PAPOLA, UBAP2L, IGSF3, EGFL6, TES, MOV10, DDX42, DOCK1, NRP2, KHSRP, PITPNB, SF3B1, MTA3, ASXL1, EFNA2, TUBB2B, GPX7, ERF, TRRAP, LRCH1,
SP6, GNG2, GNB1, SULT4A1, VCL, SEPHS1, ZC2HC1A, KCTD10, RNASEH1P1, NME4, NONO, GATAD2A, RTL5, SEMA6A, WAC, DACT1, FBXO7, AGRN, MEIS3, RP11-350D17.3, KLHL42, CYTH2, SH3BP4, NEK3, TLE3
